GO term: positive regulation of dendritic cell cytokine production
Species: Bos taurus
Database: Gene Ontology annotations
Description: Any process that activates or increases the frequency, rate, or extent of dendritic cell cytokine production.
Identifier: GO:0002732
Synonyms: up regulation of dendritic cell cytokine production; up-regulation of dendritic cell cytokine production; upregulation of dendritic cell cytokine production
Parent terms: is a positive regulation of leukocyte mediated immunity; is a positive regulation of cytokine production involved in immune response; is a regulation of dendritic cell cytokine production
Regulates: positively regulates dendritic cell cytokine production
Child terms with annotated genes: positive regulation of myeloid dendritic cell cytokine production (3)
Aspect: biological process
Evidence codes: IEA electronic annotation; ISS sequence or structural similarity

Genes annotated directly (2):
- PLCG2 (phospholipase C gamma 2): involved in, IEA
- KIT (KIT proto-oncogene, receptor tyrosine kinase): involved in, ISS

Further genes annotated to more specific terms (3):
DDX21, DHX36, TICAM1
